homophilic cell-cell adhesion
Mus musculus, Gene Ontology annotations

The attachment of an adhesion molecule in one cell to an identical molecule in an adjacent cell.

Identifier: GO:0007156
Parent terms: is a cell-cell adhesion
Aspect: biological process
Evidence codes: IBA biological aspect of ancestor; IC inferred by curator; IDA direct assay; IEA electronic annotation; IMP mutant phenotype; ISO sequence orthology; ISS sequence or structural similarity; NAS non-traceable author statement; TAS traceable author statement

Genes annotated directly (44):
- Sdk1 (sidekick cell adhesion molecule 1): involved in, ISS; IBA
- Tenm3 (teneurin transmembrane protein 3): involved in, IDA PMID:17478416
- Ptprm (protein tyrosine phosphatase receptor type M): involved in, ISS; IEA; ISO
- Igsf9b (immunoglobulin superfamily, member 9B): acts upstream of or within, IDA PMID:23751499 | involved in, IEA
- Clstn3 (calsyntenin 3): involved in, IEA; IBA
- Cdh17 (cadherin 17): acts upstream of or within, IDA PMID:10906147 | involved in, IEA
- Nectin3 (nectin cell adhesion molecule 3): involved in, IDA PMID:12826663; IBA
- Ceacam1 (CEA cell adhesion molecule 1): involved in, ISO | acts upstream of or within, IDA PMID:10491101
- L1cam (L1 cell adhesion molecule): acts upstream of or within, IMP PMID:7669058 | involved in, IBA
- Igsf9 (immunoglobulin superfamily, member 9): acts upstream of or within, IDA PMID:24647940 | involved in, IEA
- Esam (endothelial cell-specific adhesion molecule): acts upstream of or within, IDA PMID:11847224 | involved in, IBA
- Amigo2 (adhesion molecule with Ig like domain 2): involved in, ISO; ISS PMID:12629050
- Nectin2 (nectin cell adhesion molecule 2): involved in, IDA PMID:12826663; IBA; IEA; ISO
- Igsf11 (immunoglobulin superfamily, member 11): involved in, ISS; IEA; ISO
- Cadm3 (cell adhesion molecule 3): involved in, IDA PMID:12826663; IBA
- Dscam (DS cell adhesion molecule): involved in, ISS; IBA
- Clstn1 (calsyntenin 1): involved in, IEA; IBA
- Cdh2 (cadherin 2): acts upstream of or within, IDA PMID:14561752; IDA PMID:8270638 | involved in, IEA
- Celsr2 (cadherin, EGF LAG seven-pass G-type receptor 2): involved in, IDA PMID:15296717; IEA
- Cadm1 (cell adhesion molecule 1): involved in, IDA PMID:12826663; IBA
- Robo1 (roundabout guidance receptor 1): involved in, ISO
- Kirrel3 (kirre like nephrin family adhesion molecule 3): involved in, IDA PMID:26575286
- Amigo1 (adhesion molecule with Ig like domain 1): involved in, ISO; IEA; ISS PMID:12629050
- Pcdhgc3 (protocadherin gamma subfamily C, 3): acts upstream of or within, TAS PMID:8575755 | involved in, IEA
- Cdh4 (cadherin 4): acts upstream of or within, IDA PMID:8270638 | involved in, IEA
- Pcdh1 (protocadherin 1): acts upstream of or within, TAS PMID:8575755 | involved in, IEA
- Pcdhb6 (protocadherin beta 6): involved in, IDA PMID:27161523; IEA
- Pcdh12 (protocadherin 12): acts upstream of or within, IDA PMID:9651350 | involved in, IEA
- Nptn (neuroplastin): involved in, ISS; IBA; ISO
- Ceacam5 (CEA cell adhesion molecule 5): involved in, ISS
- Ceacam2 (CEA cell adhesion molecule 2): involved in, ISO
- Ptprf (protein tyrosine phosphatase receptor type F): involved in, ISO
- Pcdhb8 (protocadherin beta 8): involved in, IC PMID:27161523; IEA
- Pcdha4 (protocadherin alpha 4): involved in, IC PMID:27161523; IEA
- Clstn2 (calsyntenin 2): involved in, IEA; IBA
- Sdk2 (sidekick cell adhesion molecule 2): involved in, IDA PMID:26287463; IBA
- Robo2 (roundabout guidance receptor 2): involved in, ISS; ISO
- Fat2 (FAT atypical cadherin 2): involved in, IEA; ISS; ISO
- Pcdha7 (protocadherin alpha 7): involved in, IDA PMID:27161523; IEA
- Dscaml1 (DS cell adhesion molecule like 1): acts upstream of or within, ISO PMID:11453658 | involved in, IBA; ISO
- Pcdh10 (protocadherin 10): acts upstream of or within, IDA PMID:9920663 | involved in, IEA
- Nectin1 (nectin cell adhesion molecule 1): involved in, IDA PMID:12826663; IBA; IEA; ISO
- Pik3cb (phosphatidylinositol-4,5-bisphosphate 3-kinase catalytic subunit beta): acts upstream of or within, IMP PMID:15834429
- Pcdh18 (protocadherin 18): involved in, NAS PMID:11716507; IEA

Genes annotated directly: involved in, IEA (102):
Pcdh15, Cdh6, Dsg1c, Pcdhgc4, Pcdha1, Pcdha12, Pcdhgc5, Cdhr1, Pcdha8, Pcdha3, Cdh10, Fat4, Pcdhgb1, Pcdhb19, Pcdh9, Cdhr3, Fat3, Pcdhb22, Celsr3, Cdh11, Pcdhga4, Pcdhgb6, Dsg4, Pcdhgb4, Pcdhga12,
Pcdha5, Ret, Pcdhb14, Pcdhb17, Pcdh19, Cdh3, Pcdhga5, Pcdha6, Cdh1, Pcdha9, Pcdhb5, Dsc3, Pcdhb3, Cdh23, Pcdh20, Cdh24, Pcdhga2, Cdhr2, Pcdhga7, Dchs1, Pcdhb20, Pcdha10, Pcdhgb7, Pcdhb18, Pcdhb1,
Cdh8, Pcdh7, Pcdhac1, Pcdhgb5, Fat1, Pcdhb4, Cdhr4, Cdhr18, Cdh7, Pcdhga10, Pcdhga9, Pcdhga3, Dsg3, Cdh20, Cdhr5, Pcdha11, Pcdha2, Cdhr17, Pcdhga11, Pcdh11x, Cdh9, Pcdhb2, Pcdhga6, Pcdhb7, Dsg1b,
Pcdhga8, Dsc1, Pcdhga1, Cdh5, Celsr1, Dsc2, Cdh18, Cdh15, Pcdhb13, Pcdhb15, Cdh19, Pcdhac2, Cdh22, Pcdhb16, Pcdh8, Pcdhb11, Cdh26, Cdh16, Pcdhb9, Pcdhb10, Pcdhgb2, Dsg1a, Pcdhb21, Dchs2, Cdh12,
Pcdhb12, Pcdh17

Genes annotated directly: involved in, IBA (19):
- Cadm2 (cell adhesion molecule 2)
- Hmcn1 (hemicentin 1)
- Nectin4 (nectin cell adhesion molecule 4)
- Prtg (protogenin)
- Palld (palladin, cytoskeletal associated protein)
- Emb (embigin)
- Cadm4 (cell adhesion molecule 4)
- Igsf23 (immunoglobulin superfamily, member 23)
- Cntn5 (contactin 5)
- Tgfbi (transforming growth factor, beta induced)
- Hmcn2 (hemicentin 2)
- Mypn (myopalladin)
- Myot (myotilin)
- Ceacam18 (CEA cell adhesion molecule 18)
- Bsg (basigin)
- Nrcam (neuronal cell adhesion molecule)
- Postn (periostin, osteoblast specific factor)
- Nexn (nexilin)
- Cntn6 (contactin 6)

Genes annotated directly: involved in, IEA; ISO (7):
- Ptprt (protein tyrosine phosphatase receptor type T)
- Pecam1 (platelet/endothelial cell adhesion molecule 1)
- Plxnb3 (plexin B3)
- Icam5 (intercellular adhesion molecule 5, telencephalin)
- Cdh13 (cadherin 13)
- Dsg2 (desmoglein 2)
- Plxnb2 (plexin B2)

Shown not to apply (2):
- Chl1 (cell adhesion molecule L1-like): acts upstream of or within, IDA PMID:10103075
- Ceacam2 : acts upstream of or within, IDA PMID:10491101
